GO term: telomerase activity
Species: Gallus gallus
Database: Gene Ontology annotations
Description: Catalysis of the reaction: a 2'-deoxyribonucleoside 5'-triphosphate + DNA(n) = diphosphate + DNA(n+1) using an internal RNA template that encodes the telomeric repeat sequence.
Identifier: GO:0003720
Synonyms: telomerase RNA reverse transcriptase activity; telomerase, catalyst
Parent terms: is a RNA-directed DNA polymerase activity
Aspect: molecular function
Evidence codes: IBA biological aspect of ancestor; IEA electronic annotation; ISS sequence or structural similarity

Genes annotated directly (5):
- TERF1 (telomeric repeat binding factor 1): contributes to, IBA; IEA
- DKC1 (dyskerin pseudouridine synthase 1): enables, IEA
- PTGES3 (prostaglandin E synthase 3): enables, IEA; ISS
- TERF2 (telomeric repeat binding factor 2): contributes to, IBA
- TERT (telomerase reverse transcriptase): enables, IEA; IBA
